Organism: Homo sapiens
Source: ChEA3 tissue library, endocrine glands
Content: genes co-expressed with the factor in samples of this tissue

Co-expressed genes (300):
SLC25A5P6 SLAMF9 RP11-368M16.10 RP11-366M4.18 CFHR5 RP11-378I6.2 RP11-546B8.6 SPATA31D2P VAX1 MARK2P13 CTC-499B15.1 OR1G1 ZSWIM5P2 PPP1R26P2 ENO1P2 CTD-2126E3.5 MROH3P TSPY8 PDX1 AZGP1P2 TAS2R62P SLC22A12 RP11-679I18.4 PADI6 RP11-504E21.1
RP11-366M4.8 FAM166AP3 RP11-126O22.6 ESRRAP1 OR52B3P PPP1R26P5 OR6B1 PUDPP1 IMPDH1P6 ZSWIM5P1 CTBP2P7 RP11-347H15.2 KRTAP5-8 SPPL2C REXO1L4P AADACL3 TMCO5A TP53TG3E SPMAP1 VN1R76P RP11-147B8.4 OR8K5 TMEM89 RP11-561N12.5 GAGE10
RPL31P52 PTBP1P TSPY2 RP11-85L21.5 CTC-360J11.7 TSPY3 OR51F3P RP11-681L4.2 NPAS4 PLA2G2F ASNSP6 AC136616.1 RP11-597A11.4 OR8D4 CIMIP7 OR7E15P ZEB2P1 AC005014.5 AC084121.17 IFNA4 SRIP1 ITM2BP1 LL0XNC01-116E7.5 CLUHP5 OR10K1
HM190170.1 SMARCE1P5 CTD-2267G17.2 AC006466.5 PYHIN5P AC092421.1 C3P1 RP11-379K17.5 LPCAT2BP SLC38A8 ATOH1 KRT8P47 GAS2L2 RPSAP62 OR4K14 TSPY10 CRISP1 RP11-20B24.3 OR13C9 RP5-1059H15.1 OR7E115P CH17-13I23.2 TSEN15P1 RPS5P2 DUX4L34
RP11-391J13.1 RP11-25C15.1 TRMT112P7 RFKP2 RP11-348A7.1 FRG2LP GUSBP10 RP11-1084J3.1 AK4P2 RP11-126O22.7 KRT8P7 SNRPFP2 DUX4L46 RP11-351I21.6 TRIM49D2 RP11-108N13.1 AC087499.5 KIF2B RIMKLBP1 RP11-635O16.1 FAM166AP2 TUBB4BP5 TBC1D3P6 FAM90A21P XXBAC-B476C20.10
CYP4F34P IFNA16 CYP4F2 RBM22P5 LMX1A RP11-160C18.4 CEND1P1 PPP2R2DP1 C1GALT1P3 MTND5P3 RP11-434C1.5 RP11-306K13.1 RP11-323I15.2 TRPC3 AC023274.6 OR3A2 RP11-213G2.5 RP11-384B12.3 ABCD1P3 HTR1B RP11-548K12.4 UNC93A CTD-2022H16.1 RP11-108B14.4 FUNDC2P4
DUSP29 TBX10 IL22RA2 SSX7 TRIM49D1 RP11-19G24.2 CCT4P1 PRB1 C4orf50 AZGP1P1 CTD-3088G3.4 RP11-83A24.1 OR5AW1P RP11-378J18.6 RP11-451O13.1 RP11-184C23.4 RP11-358N4.3 KCNH4 CH507-154B10.3 SPATC1 OR4C15 COL6A4P2 RP11-44F14.4 GS1-304P7.2 DNM1P48
OR2T11 AC027124.2 RP11-67H24.1 OR10G5P RP11-1325J9.1 USP17L7 MRPS21P8 PCMTD1P7 PRAMEF5 AHCYP4 CTD-2110K23.1 RP11-3J11.1 RP11-96K14.1 RP11-613H2.3 SNX33P1 POM121L10P AF131216.1 CCIN OR5B2 RP11-536C10.11 OR7E111P OR5P1P RP11-690C23.4 RP11-163O19.3 CTB-50L17.2
SDCBPP2 TP53TG3C ARMH1 RP11-71B7.1 AC112198.1 RP11-694I15.7 H1-8 PGC GUCY2GP HMGB3P5 CTD-2272G21.2 HMGA1P7 ZSWIM5P3 AFG3L2P1 SNAI3 RP11-807H22.6 RP11-74E24.2 CTD-2517O10.5 ETV3L RP11-744H18.1 RP11-331F4.1 OR7E140P RP11-548K12.3 RP11-9E13.4 GARIN1A
CTD-2224J9.7 PTMAP1 CIMAP2 FAM194C PPP6R2P1 LDHAL6DP GRID2IP RP11-9M16.3 CYP2G2P CTD-2119L1.1 SPDYE20P NCAN PFKFB1 RPL34P6 CHRM1 DUSP8P2 MYF5 CCDC63 ISX MAFIP OR10H4 LGALS16 NPB RPL21P1 SERBP1P3
PPP1R10P1 DUX4L37 SCOCP1 SSX6P NLRP6 IGFL1P1 PIGZ RP11-506H20.2 KCTD9P2 OLFM3 TERT RP11-287J9.1 MGAT4D OR7E4P C16orf90 USP17L8 CTA-292E10.7 RPL21P24 RP11-3K24.1 RP11-561O4.1 CEACAMP1 RP1-209B5.2 RP11-173M1.5 RP11-176H8.3 HOXA2
AC005838.2 USP17L20 RP11-576C12.1 MICD RLBP1 LCE1E DLK2 CYP51A1P2 PDIA2 TUBG1P UNC93B7 NOX3 KRT8P32 GAPDHP55 SNRPCP14 SLC22A13 TEX19 FAM197Y2 TP53TG3F GJC3 GOLGA6C SSX4 SSX4B FEN1P1 OR7E126P

Transcription factor: DUX4 (double homeobox 4)
